Relations of Homo sapiens TFAP2A in curated interaction databases, through Pathway Commons

TFAP2A interacts with ACD (BIND) [PMID 3040262]; ACOT1 (IntAct/BioGRID) [PMID 26186194, 28514442, 33961781]; ACTA2 (IntAct) [PMID 24835590]; ACTN4 (IntAct) [PMID 24835590]; ACY1 (IntAct) [PMID 24835590]; ADRB2 (BioGRID) [PMID 12163475]; AIM2 (IntAct/BioGRID) [PMID 25665578]; ALDH16A1 (IntAct) [PMID 24835590]; ALDOA (IntAct) [PMID 24835590]; ANKFY1 (BioGRID) [PMID 35831314]; AP1M2 (BioGRID) [PMID 18843039]; AP2B1 (BioGRID) [PMID 12900408, 18843039]; AP2M1 (BioGRID) [PMID 12900408]; AP4E1 (IntAct/BioGRID) [PMID 26496610]; APC (BioGRID/HPRD) [PMID 15331612]; AR (BioGRID) [PMID 28611094]; ARSA (IntAct) [PMID 24835590]; ASF1A (BioGRID) [PMID 23602572]; ATF7IP (IntAct) [PMID 24835590]; ATP5F1A (IntAct) [PMID 24835590]; ATRX (BioGRID) [PMID 34780483]; AURKA (BioGRID) [PMID 21829699]; BAG3 (BioGRID) [PMID 23824909]; BMI1 (IntAct) [PMID 34316702]; BRCA1 (BioGRID) [PMID 21363924].
TFAP2A interacts with BRD4 (BioGRID) [PMID 32416067]; C1QC (IntAct) [PMID 24835590]; CASP1 (HPRD) [PMID 11438643]; CASP3 (HPRD) [PMID 11438643]; CASP6 (HPRD) [PMID 11438643]; CCDC80 (IntAct) [PMID 24835590]; CCL27 (IntAct) [PMID 33179750]; CCL4 (IntAct) [PMID 33179750]; CCL4L1 (IntAct) [PMID 33179750]; CCL4L2 (IntAct) [PMID 33179750]; CCN5 (IntAct) [PMID 24835590]; CDH1 (BIND) [PMID 3040262]; CDH13 (BIND) [PMID 3040262]; CDK5 (IntAct) [PMID 24835590]; CENPN (BIND) [PMID 3040262]; CFH (IntAct) [PMID 24835590]; CFTR (BioGRID) [PMID 20351096]; CITED2 (IntAct/BioGRID/HPRD) [PMID 11744733, 12586840]; CITED4 (BioGRID/HPRD) [PMID 11744733]; CLTC (HPRD) [PMID 1587861]; COIL (BioGRID) [PMID 34079125]; COL15A1 (IntAct) [PMID 24835590]; COL1A1 (IntAct) [PMID 24835590]; COL1A2 (IntAct) [PMID 24835590]; COLEC10 (HPRD) [PMID 16236267].
TFAP2A interacts with CPE (IntAct) [PMID 24835590]; CSF2 (IntAct) [PMID 33179750]; CSNK2A1 (BioGRID) [PMID 21777522]; CSNK2B (BioGRID) [PMID 21777522]; CTBP1 (IntAct) [PMID 24835590]; CTF1 (BIND) [PMID 3040262]; CTNNB1 (BioGRID/HPRD) [PMID 15331612]; DAB2 (BioGRID) [PMID 22323290]; DBF4B (IntAct) [PMID 24835590]; DCAF7 (IntAct) [PMID 24835590]; DECR2 (BIND) [PMID 3040262]; DEK (BioGRID/HPRD) [PMID 12595566]; DMRT3 (IntAct) [PMID 24835590]; DNAJC19 (IntAct) [PMID 24835590]; DNMT3A (BioGRID) [PMID 19786833]; DOT1L (BioGRID) [PMID 35850772]; DPP7 (IntAct) [PMID 24835590]; DTX2 (BioGRID) [PMID 35198878]; EED (IntAct/BioGRID) [PMID 26496610]; EEFSEC (BioGRID) [PMID 26344197]; EGFR (BioGRID) [PMID 8662849]; ELAVL1 (BioGRID) [PMID 19322201]; EP300 (IntAct/BioGRID/HPRD) [PMID 12586840, 25669978]; EPAS1 (BioGRID) [PMID 23275444]; EPN1 (BioGRID) [PMID 15809337, 16497222].
TFAP2A interacts with EPN2 (HPRD) [PMID 10567358]; EPS15 (BioGRID) [PMID 9490719, 18524853]; ERBB4 (BioGRID) [PMID 20943952]; ERI3 (IntAct) [PMID 24835590]; ERP44 (BioGRID) [PMID 35831314]; EWSR1 (BioGRID) [PMID 24999758, 35271311]; EYA2 (IntAct/BioGRID) [PMID 24835590, 27880917]; FAM234A (BIND) [PMID 3040262]; FBLN1 (IntAct) [PMID 24835590]; FCGBP (IntAct) [PMID 24835590]; FCHO1 (BioGRID) [PMID 27237791]; FHL2 (IntAct) [PMID 24835590]; FMR1 (BioGRID) [PMID 20351096]; FOXB1 (IntAct/BioGRID) [PMID 25609649]; FOXE1 (IntAct/BioGRID) [PMID 25609649]; GLUL (IntAct) [PMID 24835590]; GNB2 (IntAct) [PMID 24835590]; GRB2 (IntAct) [PMID 12577067]; GSTO2 (IntAct/BioGRID) [PMID 25416956, 25910212, 31515488, 32296183]; H2BC21 (BioGRID) [PMID 35271311]; H3-3A (BioGRID) [PMID 23828041, 36089195]; H3-3B (BioGRID) [PMID 23828041, 36089195]; H3C1 (BioGRID) [PMID 36089195]; H3C10 (BioGRID) [PMID 36089195]; H3C11 (BioGRID) [PMID 36089195].
TFAP2A interacts with H3C12 (BioGRID) [PMID 36089195]; H3C2 (BioGRID) [PMID 36089195]; H3C3 (BioGRID) [PMID 36089195]; H3C4 (BioGRID) [PMID 36089195]; H3C6 (BioGRID) [PMID 36089195]; H3C7 (BioGRID) [PMID 36089195]; H3C8 (BioGRID) [PMID 36089195]; H4C1 (BioGRID) [PMID 30804502]; H4C11 (BioGRID) [PMID 30804502]; H4C12 (BioGRID) [PMID 30804502]; H4C13 (BioGRID) [PMID 30804502]; H4C14 (BioGRID) [PMID 30804502]; H4C15 (BioGRID) [PMID 30804502]; H4C16 (BioGRID) [PMID 30804502]; H4C2 (BioGRID) [PMID 30804502]; H4C3 (BioGRID) [PMID 30804502]; H4C4 (BioGRID) [PMID 30804502]; H4C5 (BioGRID) [PMID 30804502]; H4C6 (BioGRID) [PMID 30804502]; H4C8 (BioGRID) [PMID 30804502]; H4C9 (BioGRID) [PMID 30804502]; HECW2 (BioGRID) [PMID 24163370]; HIP1 (HPRD) [PMID 11604514]; HIRA (BioGRID) [PMID 23602572]; HYI (IntAct) [PMID 24835590].
TFAP2A interacts with IFI27 (IntAct) [PMID 24835590]; IFI27L2 (IntAct) [PMID 24835590]; IFI35 (IntAct) [PMID 24835590]; IFNA16 (IntAct) [PMID 33179750]; IFNL1 (IntAct) [PMID 33179750]; IL12B (IntAct) [PMID 33179750]; IL17B (IntAct) [PMID 33179750]; IL20 (IntAct) [PMID 33179750]; IL22 (IntAct) [PMID 33179750]; IL3 (IntAct) [PMID 33179750]; INCA1 (IntAct/BioGRID) [PMID 32296183]; ITGAX (BIND) [PMID 3040262]; JUN (IntAct/BioGRID) [PMID 25609649]; KCTD1 (BioGRID) [PMID 19115315, 33000225]; KCTD15 (BioGRID) [PMID 23382213, 29665387]; KLF10 (IntAct) [PMID 24835590]; LAMA5 (IntAct) [PMID 24835590]; LDHA (IntAct) [PMID 24835590]; LDLRAP1 (HPRD) [PMID 12221107]; LGALS1 (IntAct) [PMID 24835590]; LOXL1 (IntAct) [PMID 24835590]; LUC7L (BIND) [PMID 3040262]; MAGI1 (HPRD) [PMID 9169421]; MAX (IntAct/BioGRID) [PMID 25609649]; MEGF10 (BioGRID) [PMID 17643423].
TFAP2A interacts with MKRN3 (IntAct/BioGRID) [PMID 25416956]; MMP2 (BIND) [PMID 3040262]; MOB2 (IntAct) [PMID 24835590]; MOB3C (IntAct) [PMID 24835590]; MORN1 (IntAct) [PMID 24835590]; MPG (BIND) [PMID 3040262]; MPST (IntAct) [PMID 24835590]; MT2A (BIND/IntAct) [PMID 3040262, 24835590]; MT3 (BIND) [PMID 3040262]; MVP (BIND) [PMID 3040262]; MYC (BioGRID) [PMID 7729426]; MYO18A (BioGRID) [PMID 33961781]; NFKB1 (BioGRID) [PMID 19074833]; NOMO3 (IntAct) [PMID 24835590]; NPM1 (IntAct/BioGRID/HPRD) [PMID 17318229, 19074833]; NPRL3 (BIND) [PMID 3040262]; NR3C1 (BioGRID) [PMID 28611094, 31182584]; NUP35 (BioGRID) [PMID 32344865]; NUPR1 (BIND) [PMID 3040262]; OCRL (BioGRID) [PMID 15353600]; PARP1 (BioGRID) [PMID 35271311]; PELI1 (IntAct) [PMID 24835590]; PGAP6 (BIND) [PMID 3040262]; PIAS1 (IntAct) [PMID 24835590]; PKD1 (BIND) [PMID 3040262].
TFAP2A interacts with PLA2G4B (IntAct) [PMID 24835590]; POLR3K (BIND) [PMID 3040262]; POTEF (IntAct) [PMID 24835590]; PPARG (BioGRID) [PMID 18310298]; PPBP (IntAct) [PMID 33179750]; PPME1 (IntAct) [PMID 24835590]; PRKAA2 (BioGRID) [PMID 22561688]; PRKD1 (BioGRID) [PMID 18845787]; PRSS8 (BIND) [PMID 3040262]; PYHIN1 (IntAct/BioGRID) [PMID 25665578]; RANBP9 (IntAct) [PMID 24835590]; RARA (BioGRID) [PMID 17318229, 19074833]; RB1 (BioGRID/HPRD) [PMID 9632747]; RBM14 (BioGRID) [PMID 35271311]; RBPJ (BioGRID) [PMID 36129980]; RCC1L (IntAct) [PMID 24835590]; RELA (BioGRID) [PMID 19074833]; RERE (IntAct) [PMID 24835590]; RHBDF1 (BIND) [PMID 3040262]; RHOA (IntAct) [PMID 24835590]; RPL15 (IntAct) [PMID 24835590]; RPSA (IntAct) [PMID 24835590]; SERHL (IntAct) [PMID 24835590]; SH3BP4 (IntAct/BioGRID) [PMID 16325581]; SNTA1 (IntAct) [PMID 24835590].
TFAP2A interacts with SOX2 (BioGRID) [PMID 28794006]; SP1 (BioGRID) [PMID 15705965, 19074833, 22182699]; SRA1 (BioGRID) [PMID 20398657]; SSRP1 (BioGRID) [PMID 35271311]; STAU1 (BioGRID) [PMID 36232890]; SYT1 (HPRD) [PMID 8087843]; TELO2 (BIND) [PMID 3040262]; TFAP2B (BioGRID) [PMID 18843039, 33961781]; TFAP2C (BioGRID) [PMID 20459791]; TFAP2D (BioGRID) [PMID 26186194, 33961781]; THY1 (IntAct) [PMID 24835590]; TIMM50 (IntAct) [PMID 24835590]; TMOD1 (BioGRID) [PMID 33961781]; TMPRSS5 (IntAct) [PMID 24835590]; TNF (IntAct) [PMID 33179750]; TNRC6A (BIND) [PMID 3040262]; TNXA (IntAct) [PMID 24835590]; TNXB (IntAct) [PMID 24835590]; TOX3 (IntAct) [PMID 24835590]; TP53 (BIND/BioGRID/HPRD) [PMID 12226108, 16288208]; TPT1 (IntAct) [PMID 24835590]; TUBB2A (IntAct) [PMID 24835590]; UBE2I (BIND/IntAct/BioGRID) [PMID 3040262, 12072434, 24835590]; UBN1 (BioGRID) [PMID 23602572]; UNKL (IntAct) [PMID 24835590].
TFAP2A interacts with VEGFA (BioGRID) [PMID 15342781]; WWP1 (HPRD) [PMID 9169421]; WWP2 (BIND/HPRD) [PMID 3040262, 9169421]; XCL2 (IntAct) [PMID 33179750]; XRCC5 (BioGRID) [PMID 19906305]; XRCC6 (BioGRID) [PMID 19906305]; YBX1 (BioGRID/HPRD) [PMID 9830047]; YY1 (BioGRID) [PMID 15870067]; ZMYM2 (IntAct) [PMID 24835590]; ZNF267 (BIND) [PMID 3040262]; ZNF326 (IntAct) [PMID 24835590]; ZNF641 (IntAct) [PMID 24835590]; ZNF750 (BioGRID) [PMID 25228645].
TFAP2A is in a complex with RB1 (CORUM) [PMID 9632747].